# mumR iModulon

Organism: Acinetobacter baumannii AB5075
Source: iModulonDB, dataset precise139
Method: independent component analysis of an RNA expression compendium
Expression variance explained: 0.52%

Member genes:
- bccA (ABUW_2603): carbamoyl-phosphate synthase [Lipid transport and metabolism]
- ABUW_2604: allophanate hydrolase [Amino acid transport and metabolism]
- ABUW_2605: hypothetical protein [Function unknown]
- ABUW_2606: glycoside hydrolase/deacetylase family protein [Function unknown]
- ABUW_2607: hypothetical protein [Inorganic ion transport and metabolism]

Regulator: mumR
Function: Contains the mumR regulon homologs from ATCC 17978 associated with manganese import and urea metabolism [link]
Category: Inorganic ions
Overlap with the known regulon: precision 100%, recall 100%
